hereditary spastic paraplegia 28
Saccharomyces cerevisiae S288C, Alliance of Genome Resources disease annotations

A hereditary spastic paraplegia that has material basis in mutation in the DDHD1 gene on chromosome 14q22.

Identifier: DOID:0110779
Synonyms: autosomal recessive spastic paraplegia 28; autosomal recessive spastic paraplegia type 28; SPG28
Parent terms: is a autosomal recessive disease; is a hereditary spastic paraplegia
Evidence codes: IEA electronic annotation; IMP mutant phenotype; ISS sequence or structural similarity

Associated genes (1):
- DDL1 (putative carboxylic ester hydrolase): implicated, IMP PMID:27402848; ISS based on DDHD1 (Hsa) PMID:27402848 | implicated via orthology, IEA based on DDHD1 (Hsa)
